Organism: Homo sapiens
Source: ChEA3 tissue library, other lower GI
Content: genes co-expressed with the factor in samples of this tissue

Co-expressed genes (300):
NBPF1, AC092835.2, YTHDF3, RPSAP41, RP11-295P9.13, TAS2R12P, RP11-453E17.3, SUGT1P1, PARGP1, HAPSTR1, FAM91A1, SCAMP1, AC068279.3, AC007326.1, ENPP7P8, GPN1, RP11-23J9.7, AF011889.5, RP11-495P10.10, SMURF2P1, BMS1P2, RP11-206L10.8, CEP164P1, CASP8AP2, RP11-55J15.2,
RNY4P13, RP4-777O23.3, RP11-50E11.2, AC007875.2, CTD-2116N17.1, FAM91A3P, MRPS31P5, PARG, RP11-15B24.5, RP11-119D9.4, LINC03124, KDM4E, DEFB109A, RP1-152L7.5, RP11-848G14.2, AC010547.9, ENPP7P4, DEFB109D, ZNF705EP, FAM90A2P, TPTE2, AC009120.3, DCP1A, CD99P1, SMIM35,
CDH9, KIZ, PRIM2, RRN3P2, RP11-43F13.1, AC007283.4, SLC30A5, OR2A1, RP11-550I24.3, UBE2L4, CDRT15, RP11-128B16.5, MGAT2, PGBD4P3, CTD-2313N18.7, LDHAL6B, RPL23AP81, RP11-723O4.3, RPS21P4, MRPS31P4, RP11-303G3.6, ZNF518A, PPP1R2, CD101, RBBP4P2,
BMS1P1, PTCHD3P1, OR5BK1P, PRSS51, NFATC3, CCDC196, CHRNB2, RP11-382B18.5, RP11-248C1.3, RP11-885B4.2, RP11-815J4.6, PLGLB2, ENPP7P2, HMGN2P28, AP1B1P1, DEFB109B, AC144568.4, RP11-576N17.3, RP11-146B14.1, ANKRD18DP, RP11-369J21.13, OOSP1, NLRP3P1, RP11-262H14.11, NUP210P3,
CTC-527H23.1, UBE2Q2P6, OR52H2P, ZP3RP, MRPS6P2, AP002884.2, ESRRAP2, GOLGA8M, STRIP1, RP11-1305N21.3, SPTLC1P1, RP11-403I13.4, CTD-2547E10.6, ZBTB32, AC090958.5, ANKRD18CP, AC010642.2, RP11-83J16.3, RP13-210D15.9, MYO1H, RP11-611O2.3, RP11-403I13.9, BP-2171C21.2, CTC-250P20.2, UOX,
RIOX1, XKR7, NT5C1B, PCBP2P1, RP11-84A14.6, XXBAC-BPG181B23.6, MAL2, IL36RN, ZNF550, RP11-62H7.3, RP11-23J9.6, RP11-141C7.2, HCG27, PKD1L3, PARP4P3, MYADML2, AC130709.1, OR5BT1P, RP11-141C7.5, TSLP, RP11-756A22.7, MYOT, GPR79P, RP11-100G15.12, PIK3R6,
TRGV1, RPL23AP1, RP11-690I21.3, AC007228.8, ZNF101P2, PDZK1P1, UBE2L2, RP11-586K12.13, RP11-402G3.5, RP11-69H7.2, CYP4F23P, COCH, PCBP2, IFNWP19, NBPF5P, CRHBP, BMS1, RP3-511B24.5, CH17-478G19.2, SNX18P26, ZNF337, MRPL35P2, TRGV3, TMEM247, RP11-123K3.4,
RP11-15B24.3, BMS1P7, PTMAP4, OR2A42, AC073464.7, TRBV27, RP11-250H24.2, ATXN3L, VENTXP6, GS1-600G8.4, RP11-144C15.1, AC096579.13, SEPTIN14P19, RP11-236F9.2, KCNJ10, IMPA1P1, CCDC179, RP11-345F18.1, PDPK2P, ANTXRLP1, RP5-1059H15.1, AP005242.1, PFN1P6, SLC25A24P1, AKR1C8,
AC025263.3, TRGV4, API5P2, ENPP7P7, HMGN2P47, CTXN2, RBMY2TP, SEC16B, RP11-157L3.6, CEACAM20, PFN1P3, MOXD2P, BP-2189O9.2, ACSM4, NIPA2P1, FIGNL2, RP3-465N24.5, PPP1R2P1, BMS1P3, XX-FW81066F1.2, ST3GAL1P1, SVIL2P, BX004987.1, LRRC77P, RP11-741G21.1,
RP11-478C6.2, PFN1P4, RP11-433C9.3, RBMY2EP, BTG1P1, CPLX3, BMS1P21, ENPP7P3, RP11-440I14.4, ULK4P1, RPL23AP18, LILRP2, HMGN2P20, TCAF2P1, NBPF6, NBPF7P, NBPF4, RP11-474N8.9, OR10Y1P, CTD-2649C14.1, FAM27B, OR8T1P, RP11-702H23.2, RP11-481L19.3, ANTXRL,
RP11-481L19.2, FMO2, RP11-508N22.9, OR52V1P, AC093724.2, FADS2B, HNRNPA1P7, RP11-456N14.6, RP11-343C2.9, FAM25A, RP11-40F6.1, KRT89P, CTC-295J13.3, ACKR5, FAM187B2P, HSFY2, RP11-726G1.1, AC055876.1, FAM238A, RP4-614O4.11, MYH1, RP11-1223D19.2, OR8B1P, RPS9P1, TRBV11-1,
ALPP, ACTN3, RP11-505K9.4, FOXD3, DFFBP1, AC213203.1, RP5-937E21.8, SLC6A21P, RP11-64D22.5, STPG4, OR56B4, TRGV7, RP1-172N19.1, RP5-875O13.7, GLUD1P6, RP11-58C22.1, FAM74A3, AC114737.3, RP11-454P7.3, TRGV5, RP11-12A20.11, SULT1A3, HNRNPA3P7, C5orf67, RP11-536C10.20

Transcription factor: ZNF512 (zinc finger protein 512)
